GO term: outer membrane
Species: Canis lupus familiaris
Database: Gene Ontology annotations
Description: The external membrane of Gram-negative bacteria or certain organelles such as mitochondria and chloroplasts; freely permeable to most ions and metabolites.
Identifier: GO:0019867
Parent terms: is a membrane
Child terms with annotated genes: organelle outer membrane (185)
Aspect: cellular component
Evidence codes: IEA electronic annotation

Genes annotated directly (1):
- SAMM50 (SAMM50 sorting and assembly machinery component): located in, IEA

Further genes annotated to more specific terms (184):
LTC4S, A0A8I3PVH6, MIEF1, EXD2, CYB5R3, BAX, MAPKAP1, KMO, BCL2L2, BCL2, ARMCX2, GK2, CPTP, MFN2, MTCH2, SLC8A3, MGARP, SPATA19, SYNJ2BP, MAOB, AGPAT4, USP30, SFXN2, TSPO2, PTRH2,
ACSL1, SOX10, DELE1, BID, STAR, PPTC7, GDAP1, MTX1, NLRX1, TAFAZZIN, SYNE4, TSPO, ATF2, VDAC3, ARMC1, NME4, FOXO3, SARM1, BCL2A1, FIS1, ARMCX1, HK3, ACSL6, TOMM6, MTFR1L,
MAOA, MTX2, BNIP3L, TOMM70, ARMCX3, MFN1, VDAC2, HKDC1, PGRMC1, ATAD1, LOC102151128, TMEM53, STARD7, TOMM20, DNM1L, A0A8I3PKJ5, CPT1A, SLC25A46, CYB5B, CPT1B, MTX3, MIMS2, CHDH, CLMN, RMDN3,
CCDC127, RHOT1, RAB32, A0A8I3PQT0, ACSL5, PLEC, GCK, SLC25A47, LRRK2, A0A8I3PX73, RETSAT, LOC119868890, DNAJC11, ARMCX6, PSEN1, ARMC10, BNIP3, QTRT1, MSTO1, TOMM40L, NUTF2, MARCHF5, A0A8I3P6Z7, MCL1, TOMM40,
PI4KB, FBXL4, GK, PPP1R15A, PLD6, A0A8I3QT53, PDE2A, GPAM, DAO, A0A8I3RPF5, A0A8I3NLJ4, DMPK, SLC22A3, GHRHR, LPIN1, NEU4, MYO19, PRKN, VAT1, MAVS, A0A8I3PX37, VPS13C, FUNDC1, LOC481043, MTOR,
A0A8I3NLF3, VDAC1, HADHB, SIGMAR1, SYNE1, CISD1, BCL2L1, PGRMC2, MUL1, BNIP1, KASH5, QTRT2, WASF1, LOC609753, A0A8I3PMH8, MFF, MGST3, SLC44A2, A0A8I3S5W1, RPS6KB1, SPIRE1, TOMM34, HK2, TRAF3IP3, SPATA18,
ANGEL1, GRK2, FATE1, ARMC12, MTCH1, RTN4IP1, DHCR7, TOMM22, ABCB6, RSAD2, SYNE3, A0A8I3MHY8, MIGA1, PGAM5, ACSL4, BOK, MIGA2, TOMM20L, A0A8I3MXI0, HK1, SH3GLB1, BAK1, A0A8I3NY98, ZNFX1, MGST1,
MYOC, SYNE2, LOC102152873, PINK1, ACACB, CISD2, LOC100855486, TOMM7, VPS13A
